Organism: Homo sapiens
Source: Harmonizome dataset GO Biological Process Annotations 2025
Set type: biological process
Association: gene-biological process associations from curated gene annotations
Measurement: association by literature curation

Genes (35):
CLOCK, CREBBP, EP300, FOXO1, GLUL, GTF2B, ING4, ING5, KAT2A, KAT2B, KAT6A, NAA10, NAA80, NAT10, PORCN, SELENOK, SPHK1, ZDHHC1, ZDHHC12, ZDHHC14, ZDHHC15, ZDHHC16, ZDHHC17, ZDHHC18, ZDHHC2,
ZDHHC20, ZDHHC21, ZDHHC22, ZDHHC23, ZDHHC3, ZDHHC5, ZDHHC6, ZDHHC7, ZDHHC8, ZDHHC9

Gene list: protein acylation
The addition of an acyl group, any group or radical of the form RCO- where R is an organic group, to a protein amino acid. (Gene Ontology, GO_0043543)
Link: http://amigo.geneontology.org/amigo/term/GO:0043543
